ATF2
Gallus gallus, miEAA, miRTarBase mature

microRNAs (3):
gga-let-7i gga-miR-15b-5p gga-miR-456-3p
